Organism: Mus musculus
Source: singleCellBase
Tissue: Embryonic stem cells

Markers, PMID 31590918 (5):
- Acta2 (actin alpha 2, smooth muscle, aorta)
- Col1a1 (collagen, type I, alpha 1)
- Col1a2 (collagen, type I, alpha 2)
- Col3a1 (collagen, type III, alpha 1)
- Tagln (transgelin)

Markers, PMID 31590918 (3):
- Col1a1 (collagen, type I, alpha 1)
- Col1a2 (collagen, type I, alpha 2)
- Col3a1 (collagen, type III, alpha 1)

Cell type: Mesenchymal cells, Embryonic stem cells
Papers: Single-cell RNA-seq analysis of Mesp1-induced skeletal myogenic development
